protein/peptide accumulation: abnormal
Saccharomyces cerevisiae S288C, Saccharomyces Genome Database phenotype annotations

Abundance of a specified peptide/protein; production to a certain level.

Child terms with annotated genes: protein/peptide accumulation: abnormal (terazosin) (1); protein/peptide accumulation: abnormal (arsenite(3-)) (9); protein/peptide accumulation: abnormal (copper(II) sulfate) (1); protein/peptide accumulation: abnormal (methyl methanesulfonate) (1)

Genes whose perturbation gives this phenotype (71):
- LAA1 (AP-1 complex accessory protein LAA1): null, classical genetics PMID:16687571
- SEI1 (seipin): null, classical genetics, a fragment of Spo20p containing an amphipathic helix, localizes to the cell periphery similar to wt  PMID:26275961
- TDH3 (glyceraldehyde-3-phosphate dehydrogenase (phosphorylating) TDH3): null, classical genetics, synchronized by elutriation, loss of Fas1p cell cycle periodicity; in contrast to wt cells where Fas1p levels are markedly increa PMID:37792491
- IME4 (mRNA (N6-adenosine)-methyltransferase): null, homozygous diploid, sporulation | synchronized, delay in the timing of Ime1p downregulation in late prophase relative to wt, using an SK1 derivative PMID:35934316
- SRP21 (signal recognition particle subunit SRP21): null, classical genetics, partial defects in processing PMID:7925282
- SRP68 (signal recognition particle subunit SRP68): null, classical genetics, partial defects in processing PMID:7925282
- SMC5 (DNA repair ATPase SMC5): conditional, classical genetics, permissive temperature (30°C), 40S ribosomal subunit protein Rps2p accumulates in the nucleus PMID:27510371
- PEP5 (tethering complex subunit PEP5): reduction of function, classical genetics, transport assay evidence, moderate impairment of fusion of the late endosome to the vacuole PMID:26307567
- SPE1 (ornithine decarboxylase SPE1): null, classical genetics, nitrogen starvation, differentially modulated expression of Atg2p, Atg8p, Atg11p, Atg16p and Atg38p, autophagy-related pr PMID:39117797; null, classical genetics, nitrogen starvation, differentially modulated expression of Gcn4p, an autophagy relevant protein, in the nitrogen starved PMID:39117797; null, classical genetics, nitrogen starvation, differentially modulated expression of Msn4p, an autophagy relevant protein, in the nitrogen starved PMID:39117797; 5 more
- SRP54 (RNA-binding signal recognition particle subunit SRP54): repressible, classical genetics, accumulation of alpha factor precursor PMID:1646126; repressible, classical genetics, accumulation of the precursor form of invertase PMID:1646126; null, classical genetics, partial defects in processing PMID:7925282
- PMP3 (Pmp3p): null, classical genetics, decreased quantity of Pil1p in eisosomes near the plasma membrane PMID:26303201
- ERV29 (protein ERV29): null, classical genetics, Similar results seen for other cargo proteins: Pry1p-GFP, Ear1p-GFP PMID:22629230; null, classical genetics, accumulation of the ER-specific p1 form of CPY, due to a defect in incorporation of CPY into COPII v PMID:31851588
- PNT1 (Pnt1p): null, classical genetics PMID:10490599
- SPC98 (Spc98p): null, heterozygous diploid, ~40% reduction in the levels of Tub4p associated with the SPB during metaphase, due to increased tur PMID:23825022
- SEC16 (COPII coat assembly protein SEC16): reduction of function, classical genetics, accumulation of the ER-specific p1 form of CPY, due to a defect in COPII assembly to form ER exit si PMID:31851588
- ELP3 (Elongator subunit ELP3): null, homozygous diploid, Increased percentage of cells with protein aggregation; significantly increased localization of Hsp1 PMID:32893724
- SVP26 (Svp26p): null, classical genetics, Similar results seen for another cargo protein: Mnn5p-GFP PMID:22629230
- SWI6 (transcriptional regulator SWI6): null, classical genetics, alpha factor block release, loss of periodic expression of Cln2p in MET25pr-CLN2 expressing, synchronized cells released from a  PMID:38231863
- NPR1 (serine/threonine protein kinase NPR1): null, classical genetics PMID:22118530
- GET1 (GET complex subunit GET1): null, classical genetics, Hsp104-GFP aggregating into foci both unstressed and heat shock conditions PMID:37286562
- SCR1 (ncRNA): null, classical genetics, partial defects in processing PMID:7925282
- BMH2 (14-3-3 family protein BMH2): overexpression, classical genetics PMID:10556507
- EMP47 (Emp47p): null, classical genetics PMID:22629230
- GSF2 (Gsf2p): null, classical genetics, Similar results seen for another cargo protein: HST6p-GFP PMID:22629230
- SPO77 (Spo77p): null, homozygous diploid, Ssp1 is stabilized during sporulation, while it is removed from wt cells when the prospore membrane  PMID:27182947
- HUL5 (ubiquitin-ubiquitin ligase HUL5): null, classical genetics, fraction of cells containing protein aggregates in the absence of stress is somewhat elevated, but s PMID:37191881
- HSP82 (Hsp90 family chaperone HSP82): conditional, classical genetics, elevated temperature (37°C) PMID:10049923
- SHR3 (Shr3p): reduction of function, classical genetics PMID:22629230
- SRP14 (RNA-binding signal recognition particle subunit SRP14): conditional, classical genetics, elevated temperature (36°C), slight ER translocation defect resulting in the accumulation of non-glycosylated cytoplasmic precurs PMID:10921896; null, classical genetics, partial defects in processing PMID:7925282
- RVS167 (amphiphysin): null, classical genetics PMID:9843683
- PLP1 (Plp1p): null, classical genetics, decreased accumulation of tubulin heterodimers PMID:14573467
- HED1 (Hed1p): null, homozygous diploid, Defective organization of synaptonemal complexes; similar results observed for Zip1p, component of t PMID:24367271
- CDC48 (AAA family ATPase CDC48): conditional, classical genetics, elevated temperature (37°C) | alpha factor block release, Pds1p accumulates during cell cycle reentry similar to wt cells, but persists for at least four hour PMID:20483956
- RPO41 (DNA-directed RNA polymerase): reduction of function, classical genetics PMID:16782871
- TRM9 (tRNA (carboxymethyluridine(34)-5-O)-methyltransferase): null, homozygous diploid, Increased percentage of cells with protein aggregation; significantly increased localization of Hsp1 PMID:32893724
- SRP72 (signal recognition particle subunit SRP72): null, classical genetics, partial defects in processing PMID:7925282
- CHS7 (Chs7p): null, classical genetics PMID:22629230
- MLH2 (mismatch repair protein MLH2): dominant negative, classical genetics, alpha-factor block release, less tight S-phase-dependent expression of Mlh2p; accumulates at earlier time points following relea PMID:33303966; dominant negative, classical genetics, alpha-factor block release, less tight S-phase-dependent expression of Pms1p; accumulates at earlier time points following relea PMID:33303966
- LDB16 (Ldb16p): null, classical genetics, a fragment of Spo20p containing an amphipathic helix, localizes to the cell periphery similar to wt  PMID:26275961
- CLB3 (B-type cyclin CLB3): null, classical genetics, expression of Clb2 delayed approximately 10 minutes PMID:32553169; reduction of function, classical genetics, expression of Clb2 delayed approximately 10 minutes PMID:32553169
- GET2 (GET complex subunit GET2): null, classical genetics, Hsp104-GFP aggregating into foci both unstressed and heat shock conditions in 100% of cells PMID:37286562
- PHO92 (mRNA-binding phosphate metabolism regulator): null, homozygous diploid, sporulation | synchronized, delay in the timing of Ime1p downregulation in late prophase relative to wt, using an SK1 derivative PMID:35934316
- AHC1 (Ahc1p): null, classical genetics, decreased localization to bud neck PMID:19270692
- HEL2 (E3 ubiquitin-protein ligase HEL2): null, classical genetics, increase in the fraction of cells containing protein aggregates in the absence of stress, but simila PMID:37191881
- HHO1 (histone H1): null, classical genetics, ratio of polysomes to monosomes is reduced by 10% PMID:36078161
- GET3 (guanine nucleotide exchange factor GET3): null, classical genetics, Hsp104-GFP aggregating into foci both unstressed and heat shock conditions in 100% of cells PMID:37286562
- KTI12 (Kti12p): null, homozygous diploid, Increased percentage of cells with protein aggregation; significantly increased localization of Hsp1 PMID:32893724
- BRX1 (ribosome biogenesis protein BRX1): repressible, classical genetics, lack of free 60S subunits, accumulation of 40S subunits and a decrease in the polysome fraction PMID:11843177
- PHO85 (cyclin-dependent serine/threonine-protein kinase PHO85): null, classical genetics PMID:9843683
- MIF2 (Mif2p): conditional, classical genetics, elevated temperature (37°C) | alpha-factor block release, reduction in pericentromeric cohesin enrichment PMID:17242156
- TLG1 (Tlg1p): null, classical genetics, localizes to vacuole, and transport vesicles rather than the plasma membrane PMID:12686613
- TRM112 (RNA methylation protein TRM112): null, classical genetics, 40S subunits are absent, 60S subunits are increased, polysome levels are reduced PMID:22493060
- TIM22 (translocation channel protein TIM22): conditional, classical genetics, permissive temperature (25°C) PMID:10469659
- ARP4 (Arp4p): conditional, classical genetics, permissive temperature (28°C), ratio of polysomes to monosomes is reduced by 10% PMID:36078161
- ERV14 (cornichon family protein): null, classical genetics, Similar results seen for other cargo proteins: Cdc50p-GFP, Dnf1p-GFP, Dnf2p-GFP, Hxt3p-GFP, Hxt5p-GF PMID:22629230
- SLM3 (tRNA-5-taurinomethyluridine 2-sulfurtransferase): null, homozygous diploid, Increased percentage of cells with protein aggregation; significantly increased localization of Hsp1 PMID:32893724
- IKI3 (Elongator subunit IKI3): null, homozygous diploid, Increased percentage of cells with protein aggregation; significantly increased localization of Hsp1 PMID:32893724
- MIY3 (Miy3p): misexpression, classical genetics PMID:39798877
- MTQ2 (S-adenosylmethionine-dependent methyltransferase): overexpression, classical genetics, 40S subunits are absent, 60S subunits are increased, polysome levels are reduced PMID:22493060
- PIK1 (1-phosphatidylinositol 4-kinase): null, classical genetics, elevated temperature (37°C), Atg9p accumulates in the trans-Golgi network PMID:22977244
- MAD2 (spindle checkpoint protein MAD2): null, homozygous diploid, in tetrad formers that undergo two meiotic divisions Pds1p is degraded prematurely (13 +/- 12 minute PMID:21697504
- SEC65 (RNA-binding signal recognition particle subunit SEC65): conditional, classical genetics, elevated temperature (36°C), strong ER translocation defect resulting in the accumulation of cytoplasmic precursor and reduction  PMID:10921896; conditional, classical genetics, elevated temperature (36°C), strong ER translocation defect resulting in the accumulation of non-glycosylated cytoplasmic precurs PMID:10921896; null, classical genetics, partial defects in processing PMID:7925282
- RSP5 (NEDD4 family E3 ubiquitin-protein ligase): conditional, classical genetics, elevated temperature (37°C) PMID:14608372
- MLC1 (Mlc1p): null, classical genetics PMID:11082046
- SAN1 (ubiquitin-protein ligase SAN1): null, classical genetics, fraction of cells containing protein aggregates in the absence of stress is somewhat elevated, but s PMID:37191881
- RKR1 (ubiquitin-protein ligase RKR1): null, classical genetics, substantial fraction of cells (60% vs 5% in wt) containing protein aggregates in the absence of stre PMID:37191881
- ATG44 (mitofissin): null, classical genetics, lactate-containing, mitochondrial associated Dnm1p punch are more abundant in the null mutant during respiratory growth  PMID:38818923
- MIY2 (ubiquitinyl hydrolase 1): misexpression, classical genetics PMID:39798877
- AMA1 (Ama1p): null, homozygous diploid, Ssp1 is stabilized during sporulation, while it is removed from wt cells when the prospore membrane  PMID:27182947
- SHP1 (protein phosphatase regulator SHP1): repressible, classical genetics, alpha factor block release, Pds1p accumulates during cell cycle reentry similar to wt cells, but is sustained, in contrast to wt PMID:20483956
- EMP24 (Emp24p): null, classical genetics, Similar results seen for another cargo protein: Ccw14p-GFP PMID:22629230

Further genes annotated to more specific terms (10):
UBR1, PAC10, ZUO1, HSC82, NAT3, CCT5, SSZ1, YKE2, RCK2, SNF1
